TR.pa
Caenorhabditis elegans, WormBase anatomy annotations

cell, which is the anterior descendent of TR.p.

Identifier: WBbt:0007007
Parent terms: is a post-embryonic cell

Genes expressed here (3):
- ahr-1 (Aryl hydrocarbon receptor protein 1): WBPaper00013450
- lin-17 (Frizzled-4): WBPaper00027345
- psa-3 (Transcriptional coregulator psa-3): WBPaper00027741
